myoblast fusion
Danio rerio, Gene Ontology annotations

A process in which non-proliferating myoblasts fuse to existing fibers or to myotubes to form new fibers. A myoblast is a mononucleate cell type that, by fusion with other myoblasts, gives rise to the myotubes that eventually develop into skeletal muscle fibers.

Identifier: GO:0007520
Parent terms: is a syncytium formation by cell-cell fusion; part of myotube differentiation
Aspect: biological process
Evidence codes: IGI genetic interaction; IMP mutant phenotype; ISS sequence or structural similarity

Genes annotated directly (7):
- jam3b (junctional adhesion molecule 3b): acts upstream of or within, IGI with ZFIN:ZDB-GENO-120127-11, ZFIN:ZDB-GENO-120130-990 PMID:22180726; IGI with ZFIN:ZDB-GENO-120127-11, ZFIN:ZDB-MRPHLNO-120130-2 PMID:22180726; IGI with ZFIN:ZDB-GENO-120130-990, ZFIN:ZDB-MRPHLNO-120130-1 PMID:22180726; IMP PMID:22180726; 1 more | acts upstream of or within positive effect, IMP (part of skeletal muscle tissue development) PMID:30467785
- wasla (WASP like actin nucleation promoting factor a): acts upstream of or within, IGI with wasb PMID:35709765; IGI with waslb PMID:35709765; IMP PMID:35709765
- kirrel2 (kirre like nephrin family adhesion molecule 2): acts upstream of or within, IMP PMID:17529975
- mymx (myomixer): acts upstream of or within, IMP PMID:29078404
- mymk (myomaker, myoblast fusion factor): acts upstream of or within, IMP PMID:25078621; IMP PMID:28161523; IMP PMID:28681861; IMP PMID:30016436 | acts upstream of or within positive effect, IMP (part of skeletal muscle tissue development) PMID:30467785; IMP (part of skeletal muscle tissue growth) PMID:30467785 | involved in, IMP PMID:30016436; ISS
- ppp2r2d (protein phosphatase 2, regulatory subunit B, delta): acts upstream of or within positive effect, IGI with sorbs2a PMID:31273193; IMP PMID:31273193
- dock1 (dedicator of cytokinesis 1): acts upstream of or within, IMP PMID:17670792
